# hsa-miR-181d-5p

Organism: Homo sapiens
Source: ENCORI (starBase), predicted sites supported by Argonaute CLIP-seq

Targets (2051):
AAK1, AASDHPPT, ABCD3, ABHD13, ABHD15, ABI1, ABI2, ABI3BP, AC005192.1, AC005324.3, AC007687.1, AC008758.1, AC008770.4, AC010323.1, AC022415.2, AC055839.2, AC068547.1, AC068831.6, AC087289.3, AC087632.2, AC132217.2, AC244197.3, ACAP2, ACBD3, ACER3,
ACLY, ACO1, ACOX3, ACSL1, ACSL3, ACSL4, ACTA2, ACVR1C, ACVR2A, ACVR2B, ACVRL1, ACYP1, ADAM19, ADAM9, ADAMTS1, ADAMTS19, ADAMTS5, ADAMTSL1, ADAR, ADARB1, ADAT2, ADCY1, ADCY9, ADGRL4, ADIPOR2,
ADM, ADO, AFAP1, AFF1, AFF4, AFG3L2, AFTPH, AGGF1, AGPAT3, AGPAT5, AGTRAP, AHCTF1, AHNAK, AHR, AIRIM, AK3, AKAP11, AKAP17A, AKAP6, AKAP9, AKIRIN1, AKIRIN2, AKT3, AL031777.2, AL049844.1,
AL138752.2, AL353671.1, AL353795.4, AL358113.1, AL391628.1, AL445524.2, AL445685.3, AL513165.2, AL592490.1, AL713999.1, ALB, ALDH3A2, ALDH9A1, ALG10, ALG10B, ALG11, ALG2, ALPK3, AMFR, AMMECR1, AMMECR1L, ANAPC16, ANAPC7, ANKFY1, ANKH,
ANKRD13C, ANKRD27, ANKRD28, ANKRD33B, ANKRD40, ANKRD50, ANKRD52, ANKS1B, ANO6, ANP32A, ANXA11, AP001931.2, AP002990.1, AP1AR, AP1G1, AP3M1, API5, APLP2, APOL6, APOLD1, APPBP2, ARAP2, ARF3, ARF6, ARFGEF2,
ARFIP1, ARHGAP17, ARHGAP18, ARHGAP26, ARHGAP29, ARHGAP5, ARHGEF3, ARHGEF7, ARID2, ARID3B, ARID5B, ARIH1, ARK2N, ARL1, ARL2BP, ARL4A, ARL4D, ARL5A, ARL5B, ARL6IP1, ARL8B, ARMC10, ARMC8, ARMCX3, ARNT,
ARNT2, ARRB2, ARRDC3, ARRDC4, ARSJ, ASF1B, ASPH, ASXL2, ATF1, ATG2B, ATG5, ATL2, ATL3, ATM, ATMIN, ATP11B, ATP11C, ATP13A3, ATP1A2, ATP1B1, ATP1B2, ATP2A2, ATP2B1, ATP2B2, ATP2B4,
ATP5MC3, ATP6AP2, ATP6V1A, ATP8A1, ATP8B1, ATP8B2, ATPAF1, ATRN, ATRNL1, ATXN3, AUTS2, AVL9, AZIN1, B4GALT1, BAG4, BAZ1A, BAZ2A, BAZ2B, BBS7, BCAP29, BCAT1, BCL2, BCL2L2, BCL7A, BCLAF1,
BEND3, BET1L, BHLHE40, BICD2, BIRC5, BIRC6, BLCAP, BLOC1S2, BLOC1S4, BLOC1S6, BLTP3B, BMF, BMPR2, BNIP2, BPNT2, BRD1, BRI3BP, BRMS1L, BRWD1, BTBD10, BTBD3, BTG2, BTLA, BTN2A1, BUB3,
BX470111.1, C11orf87, C18orf54, C19orf12, C1orf52, C1RL, C2CD2, C2CD5, C2orf42, C2orf69, C5, C6orf62, C9orf72, C9orf85, CA12, CAB39, CABLES1, CACNB2, CACUL1, CACYBP, CALCRL, CALD1, CALM1, CALM2, CALM3,
CALR, CALU, CAMK2G, CAMSAP1, CAMSAP2, CAMTA1, CAMTA2, CANT1, CAPRIN1, CAPRIN2, CAPZA1, CAPZA2, CARD10, CARF, CARM1, CARNMT1, CASC3, CASP2, CAVIN3, CBFA2T2, CBFA2T3, CBL, CBX4, CBX5, CBX7,
CC2D2A, CCAR1, CCDC117, CCDC126, CCDC6, CCDC85A, CCDC88C, CCL22, CCN1, CCN2, CCNB1, CCNG1, CCNJ, CCNK, CCSER2, CD2AP, CD46, CD48, CD59, CD69, CDADC1, CDC27, CDC40, CDC42BPA, CDC50A,
CDC6, CDC73, CDCA4, CDH1, CDH13, CDH17, CDH8, CDIPT, CDK17, CDK6, CDK8, CDKN1B, CDKN2AIP, CDKN3, CDR2, CDX2, CEBPA, CELF1, CEMIP, CEP120, CEP15, CEP350, CEP85L, CEP97, CETN3,
CFL1, CGN, CHCHD7, CHD2, CHD7, CHD9, CHKA, CHL1, CHM, CHMP2B, CHORDC1, CHP1, CHTF8, CIAO1, CILK1, CISH, CIT, CITED2, CLCC1, CLDND1, CLINT1, CLIP1, CLK3, CLSTN1, CMC4,
CMTM4, CNDP1, CNNM2, CNOT11, CNOT6, CNST, CNTN1, CNTRL, COA4, COG3, COG5, COIL, COL16A1, COL1A2, COL4A5, COL5A1, COL6A3, COLGALT1, COMMD8, COPA, COPS2, COQ10B, COQ8A, CORO1C, COX11,
CPD, CPEB2, CPEB4, CPOX, CPSF6, CPT1A, CREB1, CREB5, CREBL2, CREBRF, CREBZF, CRIM1, CRISPLD1, CRLF3, CRTC3, CRY2, CRYBG3, CSF2RB, CSNK1A1, CSNK1G1, CSNK1G3, CSNK2A2, CSRP3, CTDSP2, CTDSPL,
CTNNA1, CTNND1, CUL4A, CUL5, CXADR, CXCL12, CXCL2, CXXC5, DAAM1, DAB2IP, DARS1, DAZAP2, DBF4, DBT, DCAF16, DCAF4, DCAF5, DCAF6, DCBLD1, DCBLD2, DCLK1, DCN, DCP1A, DCP2, DCUN1D1,
DDAH1, DDI2, DDIT4, DDX21, DDX3X, DDX3Y, DDX47, DDX6, DEF8, DEK, DENND11, DENND4C, DEPTOR, DERPC, DGCR2, DGKH, DHCR24, DIAPH1, DICER1, DIDO1, DIP2B, DIP2C, DIS3, DIXDC1, DLC1,
DLD, DLGAP1, DMXL1, DMXL2, DNAAF5, DNAJA4, DNAJB1, DNAJB14, DNAJB6, DNAJC10, DNAJC12, DNAJC13, DNAJC5, DNAJC6, DNM3, DOCK10, DOCK4, DOP1A, DORIP1, DPAGT1, DPY19L1, DPYSL2, DR1, DRAM1, DSE,
DSN1, DSTN, DTD2, DTX4, DUS4L-BCAP29, DUSP10, DUSP22, DUSP3, DUSP5, DUSP6, DYNC1LI2, DYNLL2, DYNLRB1, DYRK2, E2F1, E2F5, E2F7, EEA1, EED, EEF1E1, EEF1G, EEF2K, EEIG1, EFCAB14, EGLN1,
EGR1, EGR3, EHD1, EI24, EID1, EIF1, EIF1AX, EIF2AK1, EIF2AK4, EIF2S3, EIF3F, EIF4A2, EIF4E2, EIF4EBP2, EIF5, ELAVL3, ELF2, ELN, ELOVL5, ELOVL6, EMB, EMC1, EMC10, EMP2, EMSY,
ENAH, ENDOD1, ENOX2, ENPP1, ENTPD6, ENTPD7, EPB41, EPB41L3, EPB41L4B, EPC2, EPDR1, EPG5, EPHA2, EPHA4, EPHA7, EPS15, EPS8, ERBB4, EREG, ERF, ERLIN1, ERLIN2, ERO1A, ESR1, ETF1,
ETNK1, ETS1, EVI2A, EXOC5, EXOSC3, EXOSC6, EXTL2, EYA3, F2R, FAABTP, FAM107A, FAM107B, FAM117A, FAM120AOS, FAM135A, FAM168B, FAM169A, FAM171A1, FAM219A, FAM222B, FAM234B, FAM3C, FAM43A, FAM91A1, FANCG,
FAR1, FAS, FASTKD1, FBLIM1, FBN2, FBXL2, FBXL3, FBXO11, FBXO28, FBXO33, FBXO34, FBXO45, FBXW11, FBXW2, FDFT1, FGD4, FGF2, FGFR3, FHIP1A, FHIP1B, FIGN, FIGNL2, FKBP1A, FKBP1C, FKBP4,
FKTN, FLRT2, FMNL2, FMNL3, FNBP1, FNBP4, FNDC3A, FNDC3B, FNIP1, FNIP2, FOS, FOXB1, FOXG1, FOXK2, FOXN2, FOXN3, FOXP1, FRAS1, FRAT2, FRMD8, FRS2, FRYL, FSAF1, FSTL1, FUBP3,
FUCA1, FUT4, FUT9, FYRD1, FYTTD1, FZD6, G3BP1, G3BP2, GABRA1, GABRA4, GAD2, GALNT10, GALNT11, GALNT2, GALNT4, GAPVD1, GAS1, GATA2, GATA6, GATAD2B, GATM, GCA, GCC2, GCNT4, GCOM1,
GDA, GDAP2, GDI1, GFM1, GFOD1, GFPT1, GGA3, GGCT, GGPS1, GHITM, GIGYF1, GIT1, GK5, GLB1, GLCCI1, GLDN, GLIPR1, GLS, GLYR1, GMFB, GNA12, GNA13, GNAI3, GNAQ, GNB4,
GNL3L, GNS, GOLGA1, GOLGA7, GOLGA7B, GOLGA8A, GOLGA8B, GOLT1B, GOPC, GOT1, GOT2, GPAT3, GPBP1, GPCPD1, GPM6A, GPR137B, GPR180, GPRC5B, GPX8, GRB10, GREB1L, GRIA2, GRK2, GRK3, GRM1,
GSE1, GSKIP, GSTCD, GTF2E1, GTF3C4, GTPBP3, GTSE1, GUCY1A2, GXYLT1, H1-0, H2AZ2, H3-3B, H3-5, H3C4, H6PD, HAUS6, HCN2, HDIP1, HECA, HEG1, HELLS, HELZ, HERC4, HERPUD1, HEXIM1,
HIC2, HIF1AN, HIGD1A, HIGD2A, HINT3, HIPK1, HIPK2, HIPK3, HLTF, HMBOX1, HMBS, HMCN1, HMGA2, HMGB2, HMGCS1, HNRNPA3, HNRNPH1, HNRNPH3, HNRNPK, HNRNPU, HOXA11, HOXC8, HOXD1, HPS3, HPS5,
HS2ST1, HSDL1, HSP90B1, HSPA13, HSPA4L, HSPA5, HUWE1, HYCC2, HYOU1, ICE2, ICMT, ID4, IDH1, IDI1, IDS, IER2, IFIT1, IFRD1, IGDCC3, IGF2, IGF2BP2, IGF2BP3, IGFBP4, IGFBP5, IKBIP,
IKZF5, IL1A, IL1RAP, IL6R, ILF3, IMPA1, ING5, INO80, INO80C, INO80D, INPP4A, INPP5F, INSIG1, INSIG2, IPMK, IPO5, IPO7, IPO8, IPPK, IQCJ-SCHIP1, IQGAP1, IRF2BPL, IRF8, IRS2, ISCA1,
ITCH, ITGA2, ITGA3, ITGB8, ITSN1, ITSN2, IVD, JADE1, JADE2, JARID2, JAZF1, JCAD, JDP2, JMJD1C, JPH1, JUN, KALRN, KANK1, KAT2B, KAT6A, KAT7, KATNBL1, KBTBD11, KBTBD6, KBTBD8,
KCNA1, KCNB1, KCNJ10, KCNK5, KCNQ5, KCTD12, KCTD2, KCTD20, KCTD3, KDELR2, KDM5A, KDR, KDSR, KHSRP, KIF1B, KIF2C, KIF3A, KIF3B, KIF5A, KIF5C, KITLG, KLC1, KLF11, KLF15, KLF3,
KLF6, KLF9, KLHL15, KLHL2, KLHL24, KLHL3, KLHL42, KLHL5, KMT2A, KMT2C, KMT2E, KPNA1, KPNA4, KPNA6, KPNB1, KRAS, KRIT1, KRTCAP2, L1CAM, L2HGDH, LAMC1, LAMP2, LAPTM4B, LARP4, LASP1,
LATS2, LBR, LCLAT1, LCOR, LCP1, LDLR, LEMD3, LEPROT, LGALSL, LIF, LIFR, LIMCH1, LIN28B, LIN7C, LLPH, LMAN1, LMBR1, LMBRD2, LNPEP, LNPK, LNX2, LONRF1, LONRF2, LOX, LPAR1,
LPCAT1, LPCAT2, LPGAT1, LPL, LPP, LRBA, LRIG2, LRP12, LRRC14, LRRC58, LRRC8A, LRRC8C, LRRC8D, LRRFIP1, LTAP1, LTV1, LUC7L2, LYPD6, LYPLA2, LYRM1, MACIR, MADD, MAF, MAL2, MAN1A1,
MAN2A1, MAP1B, MAP2, MAP2K1, MAP3K10, MAP3K2, MAP3K21, MAP3K3, MAP3K8, MAP9, MAPK1, MAPK12, MAPK1IP1L, MAPKAPK3, MAPRE2, MARCHF6, MARCKS, MAT2A, MATR3, MAU2, MBLAC2, MBNL1, MBOAT2, MBP, MBTPS2,
MCC, MCFD2, MCL1, MCUR1, MDM2, MDM4, ME2, MEAF6, MED13L, MED28, MED8, MEF2A, MEGF9, MET, METAP1, METAP2, METTL21A, MEX3A, MEX3B, MEX3C, MFAP3L, MFN1, MFSD12, MFSD6, MGA,
MGAT5, MIA3, MIB1, MICAL2, MICU3, MIDEAS, MIEF1, MIER3, MIGA2, MINDY2, MINK1, MITF, MKLN1, MKNK2, MKRN1, MLEC, MLLT10, MME, MMP1, MMP14, MNX1, MOB3B, MOB4, MOBP, MOGS,
MORC3, MOSPD2, MPP7, MRFAP1L1, MRPL19, MRPL34, MRPL38, MRPL42, MRPL50, MRPS16, MRPS23, MRPS35, MS4A1, MS4A7, MSANTD3, MSANTD3-TMEFF1, MSI2, MTA1, MTAP, MTARC2, MTCH2, MTCL1, MTCL2, MTF2, MTMR12,
MTMR2, MTMR6, MTMR9, MTR, MTURN, MTUS1, MTX2, MTX3, MYBL1, MYCN, MYH10, MYL6, MYO1C, MYO5A, MYO9B, N4BP1, NAA20, NAA40, NAA50, NAAA, NAB1, NACC1, NACC2, NAMPT, NAP1L1,
NAP1L5, NAPB, NAT16, NBEA, NCAPG2, NCAPH2, NCBP2, NCKIPSD, NCOA1, NCOA7, NDC1, NDFIP2, NDRG2, NDUFA7, NDUFAF2, NDUFB5, NEBL, NECAB1, NEGR1, NEK7, NET1, NEXMIF, NFAT5, NFATC2, NFATC2IP,
NFIB, NFYC, NHERF1, NHLRC2, NHLRC3, NIN, NIPA1, NIPAL2, NKIRAS1, NLE1, NLK, NLRP1, NME6, NMT1, NNAT, NOG, NOS3, NOTCH2, NOVA1, NPM1, NPTN, NR1D2, NR2C2, NR2F2, NR3C1,
NR6A1, NRAS, NRCAM, NRGN, NRP1, NSD2, NSMAF, NT5DC3, NUAK2, NUCKS1, NUCLEOLIN, NUDT12, NUDT21, NUFIP2, NUS1, NXPH1, NXT2, OAS2, OBI1, ODF2L, OGT, ONECUT2, OPA3, ORMDL3, OSBP2,
OSBPL1A, OSBPL3, OSBPL8, OSTM1, OTUD1, OTUD4, OTUD6B, OTULIN, P3R3URF-PIK3R3, PABIR2, PABPC1, PAFAH1B1, PAFAH1B2, PAG1, PAK2, PAK4, PALLD, PALS1, PAM, PAN3, PANK1, PANK3, PAPOLG, PAQR5, PARD6G,
PATZ1, PAWR, PAX5, PAX9, PBRM1, PBX1, PCBP1, PCDH20, PCDHA1, PCDHA10, PCDHA11, PCDHA12, PCDHA13, PCDHA2, PCDHA3, PCDHA4, PCDHA5, PCDHA6, PCDHA7, PCDHA8, PCDHA9, PCDHAC1, PCDHAC2, PCGF2, PCGF5,
PCID2, PCLAF, PCNX4, PCYOX1, PDCD4, PDCL, PDE2A, PDE4DIP, PDE5A, PDE7A, PDGFRA, PDGFRB, PDHX, PDIA6, PDIK1L, PDK1, PDK4, PDPK1, PDS5A, PEAK1, PEBP1, PEG10, PEG3, PELI1, PER2,
PER3, PERP, PEX13, PEX2, PFKFB2, PGM2L1, PGR, PGRMC2, PHACTR1, PHACTR2, PHACTR4, PHAF1, PHC3, PHF2, PHF20L1, PHF3, PHIP, PHLDA1, PHLPP2, PHTF2, PI4K2B, PIAS1, PIAS2, PIGW, PIGY,
PIK3C2A, PIK3CB, PIK3R1, PIK3R3, PINX1, PIP4K2A, PIP4K2C, PITPNA, PITPNB, PKD2, PKDCC, PKP2, PLAC8, PLAG1, PLAU, PLBD2, PLCB1, PLCL2, PLEK, PLEKHA1, PLEKHA3, PLEKHB2, PLEKHJ1, PLPP3, PLS3,
PLXNC1, PMAIP1, PNISR, PNMA1, PNMA2, PNRC2, POC1B-GALNT4, PODXL, POFUT1, POLR2K, POLR2M, POLR3K, POU2F1, POU2F2, PPA1, PPARA, PPAT, PPFIA1, PPHLN1, PPIL1, PPIP5K2, PPM1B, PPP1CB, PPP1R12B, PPP1R12C,
PPP1R2, PPP1R3B, PPP1R3D, PPP1R9A, PPP2R2C, PPP2R5E, PPP3CB, PPP3R1, PPP4R2, PPP6C, PRC1, PRCP, PRDM1, PRDM15, PRDM4, PRDX3, PRDX5, PREPL, PREX2, PRKAA2, PRKAG2, PRKAR2B, PRKCD, PRKCE, PRKCI,
PRKX, PRLR, PROSER1, PROX1, PRP4K, PRPF40A, PRR13, PRRC2C, PRTG, PRXL2C, PSAP, PSD3, PSEN1, PSIP1, PSMD10, PSPC1, PTAR1, PTBP2, PTBP3, PTGFRN, PTGR3, PTGS1, PTGS2, PTPDC1, PTPN3,
PTPN9, PTPRD, PTPRE, PTPRT, PTX3, PUDP, PUM1, PURB, PVR, PWWP2A, PXDN, PYURF, QDPR, QKI, QSER1, RAB10, RAB11A, RAB11FIP2, RAB15, RAB1B, RAB23, RAB3C, RAB3IL1, RAB3IP, RAB40B,
RAB4A, RAB5A, RAB5IF, RAB8B, RABGAP1, RABGGTB, RAD21, RAD23B, RAD51AP1, RAD51C, RAI1, RAI14, RAN, RANBP6, RAP1B, RAP1GDS1, RAP2A, RAPGEF4, RAPGEF5, RAPGEF6, RAPH1, RASA2, RASAL2, RASSF8, RBAK,
RBBP7, RBIS, RBM12B, RBM14, RBM25, RBM26, RBM27, RBM8A, RBMS1, RCC2, RCN1, RCOR1, RDH10, RDX, RECK, REEP5, REPS2, RERE, RESF1, RFC1, RFC3, RFK, RFLNB, RGL1, RGS1,
RGS16, RGS5, RHOB, RHOU, RICTOR, RIF1, RIGI, RIMKLB, RIOX2, RIT1, RLF, RLIM, RMI2, RNF10, RNF103, RNF11, RNF141, RNF146, RNF169, RNF217, RNF34, RNF38, RNF43, RNF6, RNF7,
RNMT, ROR2, RORB, RPL13A, RPL15, RPL23, RPL28, RPN2, RPRD1B, RPS27A, RPS6KA3, RPS6KB1, RPS6KC1, RPTOR, RRM1, RRP1B, RSF1, RTN3, RUBCN, RUNX1, S1PR1, SACM1L, SACS, SAMD4A, SAR1A,
SASH1, SATB1, SAV1, SBK1, SBNO1, SC5D, SCAF11, SCAMP2, SCARB2, SCD, SCFD1, SCG5, SCHIP1, SCLT1, SCML1, SCOC, SCRN1, SDAD1, SEC16A, SEC24A, SEC24C, SECISBP2, SEL1L, SELENOI, SELENOK,
SELENOT, SEMA3C, SENP1, SENP2, SEPTIN11, SEPTIN2, SEPTIN8, SERINC1, SERP1, SERPINE1, SERPINI1, SERTAD2, SERTM1, SESN3, SETD7, SETX, SF1, SFT2D1, SFT2D2, SFXN3, SGK1, SGPP1, SGSH, SGTB, SH2B3,
SH3GLB1, SHC3, SHE, SHMT1, SHROOM3, SIK2, SIK3, SIN3B, SIPA1L1, SIPA1L2, SIRT1, SIX4, SLAIN2, SLC10A7, SLC12A2, SLC16A6, SLC19A2, SLC1A3, SLC1A4, SLC20A1, SLC22A15, SLC25A12, SLC25A24, SLC25A25, SLC25A36,
SLC25A37, SLC25A4, SLC2A13, SLC2A14, SLC2A3, SLC30A1, SLC30A10, SLC30A7, SLC31A1, SLC35A4, SLC35B4, SLC35D4, SLC35E1, SLC35G2, SLC35H1, SLC37A3, SLC38A1, SLC38A2, SLC39A10, SLC39A13, SLC39A14, SLC4A10, SLC4A7, SLC5A3, SLC66A2,
SLC6A11, SLC6A6, SLC7A1, SLC7A11, SLC7A2, SLC9A2, SLC9A3, SLC9A6, SLC9A8, SLC9D1, SLCO1A2, SLF2, SLITRK1, SLK, SLMAP, SMAD5, SMAD7, SMARCC2, SMC1A, SMC2, SMC4, SMCO4, SMCR8, SMG1, SMIM13,
SMIM15, SMIM7, SMS, SMTN, SMYD1, SNIP1, SNN, SNRNP200, SNTB2, SNX27, SNX4, SNX5, SNX9, SOAT1, SOCS3, SON, SORBS2, SORBS3, SORT1, SOS1, SOWAHA, SOX11, SOX13, SOX5, SOX6,
SOX7, SOX9, SP1, SP3, SPAG1, SPAG9, SPATA2, SPATS2, SPIN1, SPIRE1, SPOCK1, SPP1, SPRY2, SPRY4, SPTBN1, SPTLC1, SREBF2, SRGN, SRI, SRPK2, SRPRA, SRRM4, SRSF11, SRSF7, SRSF8,
SS18L1, SSB, SSBP2, SSR3, SSX2IP, ST6GALNAC5, ST7, ST8SIA3, ST8SIA4, STAG2, STAMBPL1, STARD4, STAU1, STAU2, STC2, STEAP3, STING1, STK38, STK4, STOM, STRN, STRN3, STT3B, STX12, STX2,
STX3, STX6, STX7, STXBP5, STXBP6, SUCLG2, SUGP2, SUGT1, SUMF1, SUMO3, SV2A, SVIP, SYNE1, SYPL1, SYT4, TAB2, TAB3, TACC2, TADA1, TADA2B, TAF15, TAF1D, TAF2, TAF7, TAF8,
TAFA2, TAGLN3, TAOK1, TARDBP, TATDN3, TBC1D13, TBC1D14, TBC1D20, TBC1D2B, TBC1D31, TBC1D4, TBC1D5, TBC1D9, TBCA, TBL1X, TBL1XR1, TBPL1, TBX18, TCAIM, TCEANC, TCERG1, TCF4, TCF7L2, TCTN3, TEAD1,
TENT4B, TENT5A, TET3, TFRC, TGFBI, TGFBR1, TGFBR2, TGFBR3, TGFBRAP1, TGIF2, TGM2, THBS1, THBS4, THOC7, THSD1, THSD4, THUMPD1, TIAM1, TIMM17A, TIMM21, TIMP3, TJP2, TLCD4, TLE1, TLK1,
TLL1, TM2D3, TM9SF3, TM9SF4, TMCC1, TMCC3, TMED10, TMED4, TMED7, TMED9, TMEFF1, TMEM106B, TMEM115, TMEM123, TMEM127, TMEM135, TMEM165, TMEM167B, TMEM168, TMEM181, TMEM184C, TMEM196, TMEM203, TMEM245, TMEM255A,
TMEM263, TMEM267, TMEM33, TMEM64, TMEM87B, TMEM9, TMEM94, TMF1, TMTC2, TMTC3, TMX3, TNFAIP1, TNFRSF10B, TNFRSF11B, TNFSF11, TNKS, TNPO1, TNRC6A, TNRC6B, TNS1, TNS3, TNS4, TOB2, TOGARAM1, TOM1L1,
TOMM20, TOMM5, TOMM7, TOPBP1, TOR1A, TOR1AIP2, TOX, TP53INP1, TPBG, TPD52L2, TPM1, TPP2, TPX2, TRAK1, TRAK2, TRANK1, TRAPPC10, TRAPPC13, TRAPPC2, TRIM2, TRIM22, TRIM23, TRIM3, TRIM33, TRIM44,
TRIM71, TRMT10C, TRNP1, TRRAP, TSC22D2, TSG101, TSPAN14, TSPAN7, TTBK2, TTLL7, TTPAL, TTYH2, TUB, TULP4, TUSC3, TXNDC12, TXNRD1, U2SURP, UBA6, UBAC2, UBE2A, UBE2B, UBE2G1, UBE2J1, UBE2Q1,
UBE2QL1, UBE2R2, UBE2W, UBE4B, UBL3, UBP1, UBR3, UFD1, UGDH, UHMK1, ULK1, ULK2, UNC80, UNKL, URI1, URM1, USP15, USP33, USP42, USP8, USPL1, UTP14C, UTRN, VAMP7, VAPB,
VBP1, VCAN, VCL, VCPIP1, VEGFA, VEZF1, VGLL4, VHL, VIP, VKORC1L1, VMA21, VPS13A, VPS13C, VPS50, VRK3, VSNL1, WAPL, WASF1, WASL, WDFY1, WDFY3, WDR26, WDR35, WDR36, WDR37,
WDR7, WDR82, WHAMM, WNK1, WNT10B, WNT9A, WSB1, WSB2, WTAP, WWC2, XIAP, XKR8, XPO1, XPO7, XRN1, YAP1, YBX3, YME1L1, YOD1, YPEL5, YTHDC1, YTHDC2, YTHDF2, YTHDF3, YWHAB,
YWHAG, YWHAZ, YY1, ZBED6, ZBTB11, ZBTB20, ZBTB33, ZBTB34, ZBTB4, ZBTB40, ZBTB44, ZBTB7A, ZBTB7B, ZC3H11A, ZC3H12C, ZC3H6, ZC3HAV1, ZCCHC14, ZCCHC2, ZCCHC3, ZDHHC17, ZDHHC18, ZDHHC3, ZDHHC7, ZEB1,
ZFAND5, ZFAND6, ZFP1, ZFP30, ZFP36L1, ZFP36L2, ZFP37, ZFP62, ZFR, ZFYVE16, ZIC2, ZKSCAN1, ZKSCAN8, ZMIZ1, ZMYM1, ZMYND11, ZMYND8, ZNF100, ZNF101, ZNF106, ZNF107, ZNF117, ZNF12, ZNF121, ZNF124,
ZNF136, ZNF138, ZNF146, ZNF148, ZNF175, ZNF181, ZNF184, ZNF207, ZNF212, ZNF217, ZNF229, ZNF232, ZNF24, ZNF253, ZNF254, ZNF257, ZNF26, ZNF264, ZNF266, ZNF267, ZNF268, ZNF274, ZNF281, ZNF286A, ZNF292,
ZNF302, ZNF326, ZNF329, ZNF33A, ZNF33B, ZNF35, ZNF350, ZNF367, ZNF37A, ZNF382, ZNF417, ZNF419, ZNF426, ZNF436, ZNF441, ZNF442, ZNF443, ZNF468, ZNF480, ZNF493, ZNF506, ZNF510, ZNF512B, ZNF527, ZNF544,
ZNF546, ZNF547, ZNF551, ZNF561, ZNF562, ZNF567, ZNF570, ZNF571, ZNF585A, ZNF586, ZNF592, ZNF594, ZNF618, ZNF621, ZNF626, ZNF627, ZNF639, ZNF644, ZNF652, ZNF655, ZNF664, ZNF669, ZNF675, ZNF680, ZNF701,
ZNF704, ZNF708, ZNF709, ZNF714, ZNF717, ZNF721, ZNF724, ZNF730, ZNF737, ZNF776, ZNF780A, ZNF780B, ZNF791, ZNF799, ZNF800, ZNF823, ZNF83, ZNF84, ZNF841, ZNF844, ZNF850, ZNF91, ZNF92, ZNRF2, ZNRF3,
ZZZ3
